Organism: Rattus norvegicus
Source: PTMsigDB
Category: kinase substrate sites curated by PhosphoSitePlus

Substrates and sites (29):
- Cald1 (caldesmon 1): S527
- Numa1 (nuclear mitotic apparatus protein 1): S1723
- Mapk3 (mitogen activated protein kinase 3): T208
- G3V727: S9
- Map2k2 (mitogen activated protein kinase kinase 2): S295
- Bcl2 (BCL2, apoptosis regulator): S70
- Efnb3 (ephrin B3): S332
- Ubtf (upstream binding transcription factor): T117; T201
- Syn1 (synapsin I): S62; S549; S67
- Trpv2 (transient receptor potential cation channel, subfamily V, member 2): S6; S47; S37; S760
- O35254: S277
- Scnn1b (sodium channel epithelial 1 subunit beta): T613
- Lipe (lipase E, hormone sensitive type): S900
- Map2 (microtubule-associated protein 2): S136; S136; T1622; T1625; S136
- Hmg20a (high mobility group 20A): S105
- Th (tyrosine hydroxylase): S31
- Junb (JunB proto-oncogene, AP-1 transcription factor subunit): S256
- Nsmf (NMDA receptor synaptonuclear signaling and neuronal migration factor): S180
- Atp1a1 (ATPase Na+/K+ transporting subunit alpha 1): S16
- Fos (Fos proto-oncogene, AP-1 transcription factor subunit): T331; S374
- Tjp1 (tight junction protein 1): S390
- Scnn1g (sodium channel epithelial 1 subunit gamma): T623
- Gphn (gephyrin): S281
- Jund (JunD proto-oncogene, AP-1 transcription factor subunit): S100
- Gja1 (gap junction protein, alpha 1): S282; S279; S255
- Jun (Jun proto-oncogene, AP-1 transcription factor subunit): S246
- Dusp6 (dual specificity phosphatase 6): S197
- Elk1 (ETS transcription factor ELK1): S382
- Stmn2 (stathmin 2): S62; S73

Kinase: ERK1/Mapk3
